# familial erythrocytosis 2

Organism: Mus musculus
Source: Rat Genome Database disease ontology annotations
Evidence codes: IAGP association of genotype and phenotype; IMP mutant phenotype; ISO sequence orthology

A primary polycythemia that has material basis in homozygous or compound heterozygous mutation in the VHL gene (608537) on chromosome 3p25.

Genes annotated directly (2):
- Jak2 (Janus kinase 2): IMP PMID:21685897
- Vhl (von Hippel-Lindau tumor suppressor): IAGP from MouseDO; ISO from CTD; ISO from OMIM; 4 more

Identifier: DOID:0060474
Synonyms: autosomal recessive benign erythrocytosis; Chuvash erythromatosis; Chuvash polycythemia; Chuvash type polycythemia; ECYT2; familial erythrocytosis 2, autosomal recessive
Parent terms: is a autosomal recessive disease; is a primary polycythemia
